Cerebral Hypoplasia
Homo sapiens, Harmonizome dataset DisGeNET Gene-Phenotype Associations

Underdevelopment of the cerebrum. (Human Phenotype Ontology, HP_0006872)

Link: https://www.disgenet.org/browser/0/1/0/C1855330
Set type: phenotype
Association: gene-phenotype associations curated from genetic association studies
Measurement: genetic association by data aggregation from genome-wide association and other genetic association studies

Genes (9):
- BUB1B (BUB1 mitotic checkpoint serine/threonine kinase B)
- COASY (Coenzyme A synthase)
- HHAT (hedgehog acyltransferase)
- KIF14 (kinesin family member 14)
- MKS1 (MKS transition zone complex subunit 1)
- PHGDH (phosphoglycerate dehydrogenase)
- SEPSECS (Sep (O-phosphoserine) tRNA:Sec (selenocysteine) tRNA synthase)
- TCF4 (transcription factor 4)
- WDR45B (WD repeat domain 45B)
